Organism: Homo sapiens
Source: miEAA, miRWalk GO mature

microRNAs (167):
hsa-let-7a-5p hsa-let-7b-5p hsa-let-7c-5p hsa-let-7d-5p hsa-let-7e-5p hsa-let-7i-5p hsa-miR-1-3p hsa-miR-100-5p hsa-miR-103a-3p hsa-mir-106a hsa-mir-106b hsa-miR-106b-3p hsa-miR-106b-5p hsa-miR-107 hsa-miR-10a-5p hsa-miR-122-5p hsa-miR-1226-3p hsa-miR-1229-3p hsa-miR-124-3p hsa-miR-125a-5p hsa-miR-125b-5p hsa-miR-126-3p hsa-miR-1260b hsa-miR-128-3p hsa-miR-1296-5p
hsa-miR-1307-3p hsa-miR-132-3p hsa-miR-133a-3p hsa-miR-133b hsa-miR-138-5p hsa-miR-139-5p hsa-miR-140-3p hsa-miR-140-5p hsa-miR-141-3p hsa-miR-143-3p hsa-miR-144-3p hsa-miR-145-5p hsa-miR-146b-5p hsa-miR-148a-3p hsa-miR-148b-3p hsa-miR-149-3p hsa-miR-149-5p hsa-miR-152-3p hsa-miR-153-3p hsa-miR-155-5p hsa-miR-15a-5p hsa-miR-15b-5p hsa-miR-16-5p hsa-miR-17-5p hsa-miR-181a-5p
hsa-miR-181b-5p hsa-miR-182-5p hsa-miR-183-5p hsa-miR-185-5p hsa-miR-186-5p hsa-miR-18a-3p hsa-miR-18a-5p hsa-miR-18b-5p hsa-miR-190a-5p hsa-miR-191-5p hsa-miR-192-5p hsa-miR-193a-3p hsa-miR-193b-3p hsa-miR-194-5p hsa-miR-195-5p hsa-miR-196a-5p hsa-miR-197-3p hsa-miR-199a-5p hsa-miR-199b-5p hsa-miR-19a-3p hsa-miR-19b-3p hsa-miR-200b-3p hsa-miR-200c-3p hsa-miR-203a-3p hsa-miR-204-5p
hsa-miR-205-5p hsa-miR-20a-5p hsa-miR-21-5p hsa-miR-214-3p hsa-miR-215-5p hsa-miR-216a-5p hsa-miR-217-5p hsa-miR-218-5p hsa-miR-219a-5p hsa-miR-22-3p hsa-miR-221-3p hsa-miR-222-3p hsa-miR-223-3p hsa-miR-224-5p hsa-miR-23a-3p hsa-miR-23b-3p hsa-miR-24-3p hsa-miR-25-3p hsa-miR-26a-5p hsa-miR-26b-5p hsa-miR-27a-3p hsa-miR-296-3p hsa-miR-296-5p hsa-miR-29a-3p hsa-miR-29b-3p
hsa-miR-29c-3p hsa-miR-302a-3p hsa-miR-302b-3p hsa-miR-302c-3p hsa-miR-302d-3p hsa-miR-30a-5p hsa-miR-30c-5p hsa-mir-31 hsa-miR-31-3p hsa-miR-31-5p hsa-miR-32-5p hsa-miR-320a-3p hsa-miR-320c hsa-miR-324-3p hsa-miR-326 hsa-miR-328-3p hsa-miR-330-3p hsa-miR-330-5p hsa-miR-331-3p hsa-miR-335-5p hsa-miR-33a-5p hsa-miR-34a-5p hsa-miR-34b-5p hsa-miR-374a-5p hsa-miR-374b-5p
hsa-miR-375-3p hsa-miR-376a-3p hsa-miR-376c-3p hsa-miR-383-5p hsa-miR-3929 hsa-miR-421 hsa-miR-423-5p hsa-miR-424-5p hsa-miR-425-5p hsa-miR-4326 hsa-miR-451a hsa-miR-484 hsa-miR-494-3p hsa-miR-497-5p hsa-miR-499a-5p hsa-miR-504-5p hsa-miR-505-3p hsa-miR-519a-3p hsa-miR-519c-3p hsa-miR-519d-3p hsa-miR-548d-3p hsa-miR-559 hsa-miR-605-5p hsa-miR-615-3p hsa-miR-652-3p
hsa-miR-671-5p hsa-miR-7-5p hsa-miR-708-5p hsa-miR-744-5p hsa-miR-769-3p hsa-miR-769-5p hsa-miR-877-3p hsa-miR-877-5p hsa-miR-9-5p hsa-miR-92a-1-5p hsa-miR-92a-3p hsa-miR-92b-3p hsa-miR-93-5p hsa-miR-96-5p hsa-miR-98-5p hsa-miR-99a-5p hsa-miR-99b-5p

microRNA set: GO0048015 phosphatidylinositol mediated signaling
